Disease: dimethylglycine dehydrogenase deficiency
Species: Homo sapiens
Database: Rat Genome Database disease ontology annotations
Description: An amino acid metabolic disorder that is characterized by a fish-like odor, chronic fatigue, and increased level of the muscle form of creatine kinase in serum and that has material basis in homozygous mutation in the DMGDH gene on chromosome 5q14.
Identifier: DOID:0081446
Synonyms: DMG dehydrogenase deficiency; DMGDHD; DMGDH Deficiency; DMGDH-RELATED CONDITION
Parent terms: is a autosomal recessive disease; is a amino acid metabolic disorder
Evidence codes: EXP inferred from experiment; IAGP association of genotype and phenotype

Genes annotated directly (1):
- DMGDH (dimethylglycine dehydrogenase): EXP from CTD; IAGP from ClinVar; IAGP from OMIM; 3 more
